Organism: Homo sapiens
Source: Gene Ontology annotations
Aspect: cellular component
Evidence codes: IBA biological aspect of ancestor; IDA direct assay; IEA electronic annotation; IMP mutant phenotype; IPI physical interaction; TAS traceable author statement

Genes annotated directly (8):
- CHUK: part of, TAS PMID:18626576; IPI PMID:20434986; IBA; IEA
- ERC1 (ELKS/RAB6-interacting/CAST family member 1): part of, IDA PMID:15218148
- IFIT5 (interferon induced protein with tetratricopeptide repeats 5): colocalizes with, IMP PMID:26334375
- IKBKB: part of, TAS PMID:18626576; IPI PMID:20434986; IBA; IEA
- IKBKG: part of, TAS PMID:18626576; IPI PMID:20434986; IDA PMID:23776175; IBA; 1 more
- PYCARD (PYD and CARD domain containing): colocalizes with, IDA PMID:12486103 | part of, TAS PMID:12656673; IEA
- PYDC1 (pyrin domain containing 1): part of, IDA PMID:12656673; IEA
- TRIM40 (tripartite motif containing 40): part of, IDA PMID:21474709

GO term: IkappaB kinase complex
A trimeric protein complex that phosphorylates inhibitory-kappaB (I-kappaB) proteins. The complex is composed of two kinase subunits (alpha and beta) and a regulatory gamma subunit (also called NEMO). In a resting state, NF-kappaB dimers are bound to inhibitory IKB proteins, sequestering NF-kappaB in the cytoplasm. Phosphorylation of I-kappaB targets I-kappaB for ubiquitination and proteasomal degradation, thus releasing the NF-kappaB dimers, which can translocate to the nucleus to bind DNA and regulate transcription.
Identifier: GO:0008385
Synonyms: heterotrimeric IKK complex; IKK complex; trimeric IKK complex
Parent terms: is a serine/threonine protein kinase complex; part of cytosol
